DGIdb Drug Targets 2026
Organism: Homo sapiens
Source: Harmonizome
Sets of proteins targeted by drugs by data aggregation

EIF2AK4 (COMPOUND A127 [WO2013110309])
PLG (BIS-TRIAZOLE DERIVATIVE 10)
ZC3H14, EYA2, CBX1, KDM4A, CYP2D6, EHMT2 (CLOFAZIMINE)
GPR18, GPR55 (ABNORMAL CANNABIDIOL)
PTGDR, PTGDR2 (PGJ2)
TBXA2R (ONO-3708)
ITPR2, ITPR1 (INOSITOL 2,4,5-TRISPHOSPHATE)
ESR1 (ACRYLAMIDE; A member of the class of acrylamides that results from the formal condensation of acrylic acid with ammonia. (Chemical Entities of Biological Interest Ontology, CHEBI_28619))
PTGS1, PTGS2 (FLURBIPROFEN SODIUM)
NR1H2 (COMPOUND 17L [PMID: 26288691])
SOS1 (BAY-293)
SMAD4, GPRC6A (LYSINE)
RXFP3, RXFP4 (MINIMISED RELAXIN-3 ANALOGUE 2)
OPRD1 (BMS-986187)
HCRTR1, HCRTR2 (COMPOUND 1 [PMID: 33547286])
CD22, CD19 (DEGLYCOSYLATED RICIN A CHAIN-CONJUGATED ANTI-CD19/ANTI-CD22 IMMUNOTOXINS)
GALR3, CHRM4, CHRM2, CHRM3, NFE2L2 (METHACHOLINE CHLORIDE; A quaternary ammonium salt that has formula C8H18NO2.Cl. (Chemical Entities of Biological Interest Ontology, CHEBI_50142))
PGC, PGA5, CTSE, CTSD (COMPOUND 3 [PMID: 8410973])
PROS1 (PROTEIN S HUMAN)
PRMT6, PRMT1 (C21)
INSR (INSULIN SUSP ISOPHANE BEEF)
NPY5R, NPY2R, NPY4R, NPY1R (PEPTIDE YY)
TOP1 (GENZ-644282)
KISS1R (KISSPEPTIN-13)
TFRC (LEPUNAFUSP ALFA)
MAPK14, YES1 (SKF-86002)
STING1 (MK-2118)
CHRNG, CHRND, CHRNE, CHRNB1, CHRNA1 (TUBOCURARINE CHLORIDE)
ITPR3, ITPR2, ITPR1 (IP3)
MAP2K2, MAP2K1 (COBIMETINIB FUMARATE)
